H3K4me1_embryonic fibroblast_mm9_1 (part 3 of 4)
Mus musculus (genes given as human orthologs), Harmonizome dataset ENCODE Histone Modification Site Profiles

Set type: histone modification site profile
Association: gene-histone modification site profile associations by modification of histone near gene in cell line
Measurement: histone DNA-binding by ChIP-seq

Genes, continued:
RPL29, TNFRSF1B, SEMA5B, SLC35F1, PAFAH1B1, STXBP3, NUDT16, ALKAL2, IFT172, LAD1, PER3, MCM5, ERC2, FN1, IL11RA, ADRB2, GNAL, SMIM19, STIM2, DNAJC5, TESK2, BRIX1, FGL2, HINFP, PM20D1,
RHOQ, EID3, OLFM3, SAC3D1, PYGO1, PARP12, CCDC149, DUOXA1, LPAR5, LSM11, SLC35A5, MAU2, NTSR2, KCTD11, FMO4, TNFRSF18, MATN4, DLL3, EML3, TFB2M, SLC25A4, CNOT11, MIRLET7G, ADRB1, GDF9,
KIAA1143, NRGN, CACNA1B, PAK2, HLF, SF3A3, INHBE, SLC34A1, KLHL40, PPP1R1A, ERCC1, ADAMTS1, NSMF, SSPN, MYLK3, MAGI3, IFITM1, TIPIN, MECOM, SNX10, TMEM14C, CHRM2, FAM53B, SYT2, OSCP1,
ACTRT3, TMEM8B, TMEM248, PLAGL2, SOCS7, MSTO1, MIR127, NPTX1, FASTK, LYPD3, NSUN2, NR2C2AP, FBXO46, ANKRD63, LRRC28, STAT6, PRADC1, MCM3AP, HPSE, NDUFAB1, COL6A1, RAD23B, BTBD1, HDHD5, ENKUR,
FAM220A, HERC1, ERI2, PBX3, METTL4, ADGRG3, ASB8, BBS7, CCS, MYCBP, DDX19B, ACVR1, ITGB3, SS18L2, CCDC148, PTGER3, ATOH1, STK16, KCNJ5, HEMK2, DOCK4, ETFB, PLK4, KAT6B, PPP1R18,
MICALL2, PTPRR, MMP23B, SPOCK2, POLD2, PIGP, DDAH2, ITGA10, MYL3, INSM2, LGALS8, INPP5E, FABP3, HCN2, KDM1B, MAP3K9, GDAP1, SMPDL3A, HOOK1, PLLP, PTPN11, TMEM147, KCNK3, TMEM268, ARHGEF10L,
MYNN, SNX29, PHYH, ARFIP2, PTCHD1, RUFY4, NOP16, SNORA5C, DYRK3, SLC44A5, GRAMD1B, MEG8, RARS1, ADD2, MGAT4B, ACSS3, CNIH4, HSD17B7, CDX2, APIP, PRSS35, DDX20, TEX264, ACOXL, SELP,
PANX2, DLG3, BAG4, TMEM260, IDS, CX3CL1, KLHL38, GDF1, DYNC2H1, RCOR2, IQCC, SKIDA1, SCNM1, RPL7, ESCO2, DRC11, TMT1A, APLP1, CDC42SE2, AHSA2P, LVRN, MRS2, MTMR14, ANAPC11, PDCD6,
TNF, MYH1, IL33R, MRPL2, MIR152, JMJD7, CHMP2A, PPIL4, BAG5, ATP10D, BPGM, MCAM, NHSL1, BNIP3L, PEG10, ADAMTS8, ABHD14B, HELLS, MYO1D, GJC1, TNKS2, PLGRKT, SEL1L, TMEM26, CFAP20,
GYPC, ASXL2, HDGFL2, ARL8B, BABAM2, APOA1, CACFD1, PTPN14, TNFRSF11A, FAM53A, SH3GL1, EAF1, GPR75, CERS2, PARVB, N4BP2L1, PROC, ANKRD46, SHPK, PTCHD4, MKRN1, SNORD82, KSR1, PLSCR4, CCDC12,
ABCA2, PPP1R16A, PFAS, CRIM1, CWF19L1, SNAPC2, BACH1, NEURL1, CKB, MDH1B, GPR141, F5, ETNPPL, CHAMP1, CC2D1A, CFAP36, OSTF1, SLC66A1, C16orf96, PPP1CC, PNRC1, ARHGAP8, AUTS2, MIR409, CWC27,
MAP3K10, RGS7, ICA1, CXXC1, ACSF3, KCTD7, ID2, ADPGK, HSPA4L, CPEB1, LONP2, MTSS2, INKA1, EPHA4, MIR194-1, KNOP1, POLE, RASSF5, GREM1, CPSF7, RPL13A, ST3GAL3, NPY1R, LPCAT3, SLC29A3,
MACROH2A1, ATP1B2, ADCY7, DPP3, CGN, MSX1, CDC42EP3, RPPH1, GPATCH1, SERF2, PAX9, ACTR10, ACTL10, FLJ22184, CORO2A, TMED9, RFLNB, PSMB5, KIF5C, MARF1, AKR1C3, BBS5, CTHRC1, DGKZ, IFITM3,
C11orf86, RPS19BP1, AP5Z1, SLC35F6, INTS7, RASSF8, SLC2A6, SLC20A1, SLC20A2, DSCR8, NME7, HDAC1, BPTF, NDUFS1, BMP6, ABCC4, DHRS13, MSH6, AURKB, RETSAT, LRRC26, NDUFB6, GRAMD4, LOC102288414, NR3C1,
MSMO1, HTRA2, CRCT1, PPP6R3, ADAMTS7, NELL2, SIRT2, RBM6, H1-10, BFSP2, RPS27A, BKGD, PDAP1, MGRN1, SLC5A5, RHBDL2, DRC3, PHETA2, R3HDM4, ARAF, MIR10A, CRCP, PTPN22, HAVCR2, RIPPLY2,
REEP5, PLPP6, RNF186, SPTSSA, KMT2A, CCDC59, SRA1, GPATCH3, KIF15, ST3GAL5, FBXO21, KCNE3, GEMIN6, ADAR, AVEN, DSCC1, C9orf43, LYSMD3, GLYCTK, KCNN1, STK32C, DLEC1, H2BC17, MCC, SNORA2C,
CHAD, CLDN12, POU2F3, HOXA3, KCNJ8, RUSF1, BCAT2, IFT57, KCNK2, KLHL22, KIF1B, KCNA2, TBCCD1, TDP1, CIMIP2B, TBC1D21, PPP1R3B, C17orf75, PIM1, CERKL, HSDL2, TMEM65, CLEC11A, E2F3, ARAP3,
CCNB1, ETFA, FOSB, KLHL42, SOCS3, DENND2D, PPIE, PODXL2, COL14A1, NRIP1, KXD1, RAB28, KLHL31, MAPK1IP1L, TNFRSF12A, SNRNP40, SPRED2, CINP, MRPL36, ACAN, SYNJ1, LASP1, MLF1, HOXD13, NPTN,
MPND, CFAP57, NOTCH2, KIT, RFWD3, CTXN3, GRB7, ATXN7L3B, DAB2IP, SLC7A4, LOC102723903, CFAP263, NUF2, PPP1R37, NAGA, HSPA1L, PIDD1, TK2, MARK3, EVI5L, ATOH8, GOT1L1, HELZ, CACHD1, CALD1,
NR2C1, SREK1IP1, CDH3, PLA2G5, SFN, SMARCA4, MBLAC2, TMEM106A, AKNA, CILK1, RNASEH1, KCNJ4, FBLIM1, PRR13, SNRPD1, GMDS, LCLAT1, HGSNAT, MIR9-3, CLCN6, LINS1, PPID, ANKRD16, SEPHS1, PIP4K2C,
DPF3, MSH4, RNF6, SERPINB8, CER1, PCDH20, AGPAT4, KAT6A, OXA1L, SMNDC1, CD80, PALM2AKAP2, NME6, MYO5C, AGBL3, PIM3, TMEM216, PSMA6, CSTF1, H3C1, ACTR3B, SCN3B, EDNRB, SYNGR1, CPM,
AHDC1, PAQR6, LMBR1, PSMB6, PTP4A1, ANAPC7, DCLRE1A, MRPL23, CDC14B, ACER3, RAB34, NOXO1, METTL5, FGR, DHX40, LDLR, EFNA2, CD59, C17orf100, NPPC, FETUB, SFRP1, CD300LB, COIL, OR2B11,
GPR143, IVD, CS, SIM1, EIF4E3, EPHA1, HMGCLL1, NRBP2, ANKRD24, DYNAP, CBY1, FAM193B, RAB42, DDX47, PDCD4, PRDX1, B3GNT9, TMEM160, GGCX, MMP13, ATR, MPHOSPH6, DRC1, POC1B, SNORD1A,
SLFN5, TNFAIP6, MRGPRF, RNF111, FBXL7, EMC6, MBD6, SULF1, HS6ST1, GTF3A, MAP3K3, CAMK2A, NAA10, LRTM2, ARPC2, STAG2, FXR2, NISCH, LGALS3, BCAM, MIR19A, DIPK1C, LTO1, C19orf12, CENPL,
CYTIP, GM2A, CLN6, SNORA31, FADS6, MRPL57, INO80C, IRF2BPL, COX5B, HERC2, S100A1, MIR132, TMPRSS11F, DCC, TAF1C, SLC43A1, RNF144B, STX1A, CTNNA2, AGRP, LUZP2, LEMD2, DYDC1, NDUFS4, MIR145,
GLRX, SLIRP, SF3B2, NACC2, FBRSL1, ARL5A, PTPN1, CHD6, CCSER2, PIGC, PELI2, HSPA14, RENBP, MAP2K2, RBM7, FLCN, CPEB4, KDM4A, P4HA1, HIBADH, CSRNP2, MAPRE1, MON1A, HSPBP1, CCDC51,
AXIN2, HOXA7, MYO5A, ACOX1, APOBEC1, GLUL, RAB15, SLC35E1, PKN1, LAG3, CASQ1, CCND3, ABCA9, COQ9, ILDR2, RBM14, ENOPH1, PROS1, TIPE1, NIFK, CEP85, RNF10, LZTFL1, FBXW4, STAC3,
TIMMDC1, CFAP44, KLC4, RPL34, RASA3, LRTOMT, RARRES1, FAM43B, NDUFAF3, MRPL22, ADAM12, LRP4, GTSE1, SF3B5, PFDN4, SNORD1B, KLC1, TLCD3B, MIR135B, ATF3, IRAK1, AMER2, KCNG3, GAREM2, S100A6,
CCDC85B, DEK, STEAP4, NUDT5, SFXN5, FKBP10, SLC17A1, PSMB8, ARL4C, SERINC4, TNFRSF14, PWWP2B, ABCA4, ISYNA1, SGSH, ERCC6, AASDH, SLC5A6, ACP2, NANP, MEOX2, MIR338, EMILIN1, DHX57, EIF3B,
RMND5A, UQCC5, POLR1G, KCMF1, RAPH1, STIP1, NCK2, SPTBN4, SNHG6, PNPLA6, FOXP2, GABPB2, ANKRD44, CCDC32, ALDH1B1, DPYSL2, OFCC1, PUM3, CUEDC1, KRTAP4-8, SNX17, ANKIB1, THAP1, CRADD, MKRN2,
SLC17A6, RFFL, SNIP1, MATCAP1, TLX2, RHEB, SUMO2, RFXANK, MCM2, PHF12, TBC1D16, ELP2, HDGFL3, CHN2, ARMC5, NRM, PTN, KIF21A, SMAD4, AGTPBP1, AK7, GSTM2, GPD2, GPR25, SGMS1,
ABL2, GPR88, ART3, FLOT2, TMEM220, AMMECR1L, SPHK2, METTL25, ASTE1, MED24, CELSR1, PLEC, FDFT1, BHLHE22, FBXO9, POLR2D, IFNLR1, GLE1, TBC1D23, CDC23, ATP10A, CTSK, BRI3BP, CCNE2, DRAXIN,
HES5, PTGES2, MTIF2, FOXI3, SELENOW, IRF9, LOC81691, SFR1, GSDMD, MCM8, PIKFYVE, TAF3, TBKBP1, SIT1, PRLHR, LAMP1, B3GAT3, EMILIN2, SLX9, CLEC2L, HEXD, ENOX1, RIN1, CBS, HEG1,
RTL1, ENTREP3, MRPL37, CASR, HAUS7, ITGA9, DENND10, ASB4, NPFFR2, ABCF2, DNAAF3, ORC2, RPS27L, DAW1, ELF4, SNORD45B, MSRB1, C11orf96, OAF, TIMM10B, SMAGP, MOAP1, SF3A1, CLCF1, HSCB,
MPV17L, RETREG3, HEXB, CNDP2, AMACR, CUX1, STX12, TBL3, MORC2, TRAPPC14, MTERF4, PTGIS, LRRTM2, SLC41A2, CCN3, CHN1, SYNE3, LSM6, EIF3L, GPR160, FAM185A, ITIH5, NEIL1, MIR181C, KLK8,
RASSF1, PCSK2, OR4D11, NCBP3, RNF139, RETREG1, SNORD110, EXT1, SMARCD1, ENPP3, GADD45GIP1, IPO9, ERH, TMEM217, PTPN2, EPB41, TBC1D32, GJA1, FRAT2, TAGLN, NBAS, SPG21, ATP1B3, SLC10A6, RHOBTB3,
SRRT, GJA8, MIR29A, E2F7, LRRC57, MRPL39, INTS11, FOXD4, ESRRG, HNRNPU, SNTB2, RPTOR, CARMIL1, TRIR, PRMT6, EHBP1L1, CD180, REP15, LMOD1, NID2, HROB, DLGAP4, ABI3BP, NDUFB8, LAMTOR1,
FAM149A, SMAD6, CNRIP1, ATP5PF, SPRN, SNAPC5, OLIG2, SNHG3, PDE4A, NDUFB7, BPHL, TCF7L1, NSUN4, PPBP, ATRX, GALNS, MFF, DICER1, DUSP18, FGF10, TEP1, HMG20B, CEP164, CUBN, ARSB,
RRP36, MRPL18, RNFT1, CD44, FBXL12, HELQ, NMT1, GALNT5, SPEN, ISG20L2, CLMN, MEIOB, MRPS7, DBNDD1, SCN2A, GON7, CNTD1, PACSIN3, OSGIN2, BMP2K, CMYA5, STK36, LENEP, NKD2, MIR381,
SPEF2, PSMC1, GPX7, TEX22, PAK5, ALCAM, TSLIG3C, PJVK, HCRTR2, REM2, ARRB2, COX15, KCNQ1OT1, KCNH4, KIF3B, NTRK2, PBXIP1, POLR3F, PRPF38A, STX5, SAYSD1, MYO5B, RP1L1, PPP6R1, MED11,
MRPL34, SIRT3, SPATA45, TBC1D2B, HTR4, LITAF, JMY, FLRT1, LMLN, FAM20A, SPMIP10, CD99L2, CHTF8, PEBP1, IMPA2, PLIN3, ITPRIPL1, CCDC134, IRF6, C9orf85, PRCC, BCL11A, PSMD12, GDF11, KLF10,
NPRL2, MIR20A, FAM229B, SYNGR2, EIF2AK3, RBM3, INSIG2, PTGFR, POU3F2, RABGAP1, CKLF, DCAF11, SLC35D4, C20orf96, ILF3, BRD8, ALAS1, SHISA3, MROH5, DRC2, FANCI, RAB17, MRPL58, FZD1, TACC2,
HCK, LHX4, BNC1, FRMD8, PRIM2, PRRT1, NUCB1, CPSF4, COL11A2, FUS, SLC30A3, RANBP1, CLTC, RUSC1, OIT3, MAT2A, HLA-G, RNF135, CEP78, CAVIN1, DDX54, PIGH, OLFML2B, DARS1, EFCAB14,
FXYD6, ASB7, LRRC20, MAPK13, ORMDL3, GPR107, C11orf91, INPP1, FARSA, RABGGTB, MAPRE3, PRPF19, LRTM1, ITIH4, LOC100130301, PAG1, BLOC1S2, NDUFV1, HADHA, HTR1B, ATOH7, HLCS, IFIT3, SHC4, INSRR,
TFDP2, GNPAT, SCN8A, C16orf46, ECT2, RCBTB1, FAM161B, DLX1, TMEM116, RPS15A, HSP90B1, NKX2-2-AS1, SV2A, NKX2-6, INTS12, AKR1B1, RFX7, PDHB, MYL12B, CCT6A, LIN7A, LMNA, IP6K1, ADGRD1, NUDT1,
MAGEE1, MPZL1, RFX4, MED20, MIR339, TNFSF10, AEN, CDCA3, SLC35C1, ARL5B, DNAL1, MRM2, KLHDC4, FBP1, CCNO, NGF, ITPRID1, GDPD1, NUMA1, HPS6, NADSYN1, IK, PIGF, ATP8B2, CSDE1,
IL10RA, SAR1B, CNOT6, CDKN2AIP, NEU2, CPSF3, NMI, SSH1, IL17RC, ARPP19, ANP32B, NDUFA6, ANKS1B, PML, CCDC172, CENATAC, FAM169A, ARL6IP1, RFC4, SUPT4H1, CDV3, CLPTM1L, PDHA1, SIAH3, PHAX,
OPCML, DAD1, TMC8, DYNLL1, IL1R2, IMP3, ATRIP, H2AC14, CDC7, CAMTA2, RNF5, MEGF10, PTCD1, GINM1, DPY19L2, NOL9, RRP12, CD63, PCDHGA6, RPS11, EMG1, ABCG4, ACOT4, COQ10B, HIC2,
CEP192, TNFRSF11B, COPS9, SMIM20, TJP3, MAB21L1, EXOSC9, KCNRG, NPY4R, TMEM126B, IQCK, CBR3, SYN2, TMTC1, ASTL, MND1, ARHGAP35, PACSIN2, GP5, THEMIS2, EFL1, PIN4, CUL5, CKS1B, DXO,
REPS1, METRN, CASTOR1, MIR365B, TERC, AVPR1A, GIPC3, NEFM, MAD2L1BP, BARHL2, SECISBP2, PITX2, CDK7, CCL2, CLASP2, CXCL16, SART3, DPH3, CDC42BPA, TMEM184C, CCL25, PPP1R42, CDC42BPG, MRPL54, IL33,
HOXA9, GPAM, SCRT2, TACR1, BBS12, SUMO3, PENK, OBSL1, EPB41L2, MCM10, SCN4B, NPNT, PNRC2, SNAI3, MED16, OLFML1, ADCK5, EML4, MAP3K5, GRINA, SREBF1, RELL2, CLDN4, AMIGO1, TMEM232,
GUK1, NLGN2, SNX6, LATS2, CAP2, GALNT12, ACAD11, RPUSD3, COL4A4, TMEM223, IL1RN, PCGF6, GPSM1, ADPRS, MIIP, SFXN3, BAP1, PALB2, EXOC3, LUC7L3, SNX27, GPR108, DYNLT2B, TM7SF2, TNPO3,
DENND1B, MYH11, ANK1, NPRL3, LSM14B, RMND5B, PON2, RHOD, TCAM1P, NECAP2, LY6E, NUP88, FYN, FGF9, ARHGAP39, ESRP2, SIX3, AKT1S1, HSPA4, KCND3, HOMER3, EPCAM, TMEM140, CCER2, MRPL1,
CIAPIN1, ENC1, CMBL, BLCAP, JAGN1, CARD19, OTOP1, RASD2, HCRTR1, EBNA1BP2, MXRA7, IL6ST, SCPEP1, MIR26B, RIMBP3, GYPA, RRAS, AP2A2, CDH1, ARHGAP33, KLK9, GFM1, POLR2A, SEMA3G, SMPD1,
MPPE1, CNN1, SNORD123, BSCL2, IER2, HIF3A, RBMS1, KCNJ14, CTSA, PHF11, CAMK4, BIN3, JAKMIP2, CCDC17, CHKA, RNF151, TMUB2, TMEM60, NFATC3, PLXNB2, C3orf38, RBPMS2, DMAC2L, HK2, RNF39,
NCDN, CD164, GRIK4, SHQ1, PICALM, PUS7, SLC25A51, IGFBP3, RAB10, METTL8, RAD51, PIANP, SLX4, MRAP, LRRC42, TMPRSS7, KCNC2, TNNT3, GTF2F1, NDUFB9, GLS2, LCP1, LOXL2, ELP5, MGAT5,
RAB40B, ATP11A, GPR18, PNKP, AFF1, ELP6, C3orf70, SLU7, OTOGL, SHOC2, CYP46A1, TNNI3K, CATSPERH, PDIK1L, MICU2, CDH20, NRP2, MIR214, ACTR8, CALR3, MOB2, IZUMO4, STIM1, PTDSS1, DOK4,
RUNDC3A, FLOT1, MIR23A, ICE2, RBM34, MCM4, P2RY12, SCLY, SEH1L, L1CAM, BCL7A, MARCHF2, P3H4, EPS15, MIR23B, TAB1, FOXA2, MAP3K1, TNIK, SENP3, FBLN1, CREG2, THOC7, EEFSEC, PIP5K1B,
HSF2, GREB1, MTMR9, PLCB3, EXOSC3, SSMEM1, RYBP, RPA2, DMRTA1, JAM3, ALDH1L1, RIMS2, GAS6, NUP43, CNPY2, ELMO3, ELOVL5, LMF2, PGAP3, CCDC92, MBTPS2, SLC38A7, LRRFIP1, KCNQ3, MTCH2,
C19orf67, SNORA17B, SIGIRR, GEMIN4, EMP3, MIR449A, EHD4, MASP1, CD34, C11orf71, CHCHD1, RXFP1, SEC22C, PKMYT1, IL10, CCNL2, RAE1, PRELID2, MIR718, CERCAM, PPIL3, C2orf69, BARX2, ABCE1, MIR190A,
FXYD4, MOB1B, CIB2, SH2D4A, SHROOM4, BCLAF1, GNG5, SATB1, APEH, SIRAL2, APH1A, BARD1, ZNG1A, KIF7, NOTCH3, GLG1, MIR1247, PVALB, TMEM238, ALDH5A1, CPLX4, CYREN, RAMAC, PPP2R3A, BLOC1S4,
TNPO2, HNRNPAB, GCH1, BLVRA, SH3PXD2B, CIZ1, FAM81A, ALOX12, PPOX, TCEANC2, LRFN5, ADAMTSL2, PRUNE1, SLC35B3, LOC100652824, CMAS, ANKRD12, SCARNA10, DAG1, MACROD1, PTCD3, SPSB4, FAM124A, ELOB, DCBLD2,
ERBB4, B4GALT1, RTL6, SH3GL2, CCR7, PAQR7, TAF13, CHD9, SLC37A2, RET, PAGR1, CYSLTR1, SLC9A3, TICAM2, CAPG, MILR1, FKBP2, OAS1, SPPL2B, PHACTR3, SYT15, GPR157, LSM3, NUPR2, GATA5,
RAD51C, LIMK1, MAST4, ATXN3, SMUG1, CCDC177, CEP131, CCDC63, PLXNA1, BAZ1A, CTDSP2, C1QTNF1, SSC4D, CGRRF1, POFUT2, CLDN5, POLR2E, TAC4, MMP15, DNAAF5, MIR195, CPTP, TBC1D15, LTA4H, AK5,
ADAT3, ARHGAP17, CLIC1, PFKP, CA3, CMTM8, EIF2S3, MTCL1, RFT1, FOXJ3, PARP10, IFNGR2, COBL, MTFP1, LYRM4, ABHD14A, MAN1A1, NLRC3, DHCR7, AOC3, NCAPD3, SYT12, CHMP2B, ERLIN1, FAM3A,
FRMD3, MSX2, LDAF1, C11orf52, PHKB, SLC75A1, COPS5, MST1R, PTX3, ARG1, HGS, OGG1, BBOF1, PCLO, CEBPZ, GPR149, PNN, RPL27A, RHBDD1, SHKBP1, TGFBI, PTPN6, RPRD1B, SOX12, CRACDL,
STC2, GAS5, CFAP77, NAA25, CIMAP1C, GPM6B, FANCD2OS, TBX4, MIR25, CUL7, DLK1, PSMG3, MRPL49, ATP6V0D1, BORCS6, STAT4, C1QTNF4, RIN2, PRPF31, SCT, HSPA1A, BBS10, GMCL1, ANO8, CCDC93,
LTB4R2, CFAP74, FRZB, INO80, POLD3, RNF11, CHRNA4, PCID2, HCST, PKM, TMEM51, MATK, RAB38, ALKBH1, JRK, PKP4, EFHB, POC1A, COL5A2, RBFA, PLRG1, CHRNA2, DNAJC4, SAXO6, CCDC122,
ERAL1, PA2G4, PRELID3B, SOWAHB, RPLP2, PMM1, GPRC5A, MRPS24, FBXO4, NXNL2, NOSIP, MARCHF10, PAFAH1B3, DEAF1, TMEM234, NUP155, TMEM229B, PID1, TBX21, SCRIB, CABLES2, BRF1, BBS1, ELFN1, CHST15,
NOL4, CHL1, ASPG, CCDC62, TMEM183A, NAA60, EPOR, GPER1, HOXB1, AQP7, SOAT2, FHOD3, NEU1, PIGT, IRS2, SLC16A6, ONECUT3, LAMA2, B4GALT7, RETN, MYBBP1A, ACVR2B, BMP3, MYADM, SMAD2,
MAPK9, MNT, NRK, HSPA13, FBXL16, PRODH, RPS25, QTRT1, NRCAM, AP4E1, HEXA, JKAMP, SEPTIN9, SLC37A3, IFRD2, TMEM97, MUSTN1, CHURC1, CTNNA1, FOXL2, FASTKD3, CARS2, ADPRM, SLK, LMCD1,
ERICH2, TM2D2, TMEM190, SMARCC2, ELP3, DNAJC13, SIRT1, SVIL, MACROH2A2, KIAA1328, CNTROB, EYA4, C7orf57, GSTM4, TMEM258, SANBR, SLX4IP, IQGAP1, PRSS23, MAP3K21, SYT17, SMYD2, CLIP1, RPS5, CTNS,
PRRC2A, PBRM1, TGFB1I1, METTL9, LYRM9, TECPR2, IL2RB, CRK, TACC1, F11R, CDAN1, ACAA2, NES, PFKFB4, ACTA2, RNF216, C15orf61, PIGU, NYAP1, PARP4, ACSS2, EPHB4, COX5A, STXBP5L, MIR326,
POLRMT, FGFR4, SNX3, PLSCR2, BCL2L15, DCTN2, MRPS5, LSR, LPCAT4, TES, RSF1, MRPL41, SUPT3H, CXCL14, BDNF, SLC4A5, GDNF, KIFC2, EPN1, GNB1L, ATOX1, THAP12, GPANK1, GPT, OTUB1,
STAT5A, NAF1, PSKH1, STX17, MED12L, MRTFB, INF2, FMNL3, CYB5B, ARHGEF6, MTUS2, PHACTR2, SLC30A4, DMXL2, COTL1, POU2AF1, TCF12, INSL3, MEOX1, LEPROT, FN3KRP, MIR2861, BET1L, ACSL3, IMMP2L,
CTXN2, ASF1B, CLK4, RYK, CCDC106, TGFB2, TBCD, FAT4, STAG3, CNNM2, ELAC1, SDCBP2, ARL5C, NPC1, C8orf76, ADNP, EIF3F, PCDH10, EIF3H, C3AR1, INHA, IFT52, FEZF1, ANXA4, CECR2,
DDX28, PGR, PSMC5, NR6A1, RPS21, ACTG1, LMX1A, MRPL46, KCNK15, PAFAH1B2, SLC9A2, MCTP2, RALA, ECEL1, N4BP3, FAM168B, STUM, ADGRA2, KDR, KCNA1, ATG16L1, HOXB6, SPSB3, AFDN, SHISAL2B,
LIN7C, RPF2, SLC5A7, ISLR2, AAGAB, BHLHE23, CCDC166, EVX1, BOLA3, SMIM14, H2BC3, SOX11, CSRP1, DHDH, LSS, ETFRF1, SSR2, EXPH5, TJP2, KCNT1, CRELD2, NWD2, ISOC1, ERC1, ABCF1,
PLXND1, RNF214, IL12RB2, PRMT8, SRSF3, CADM3, HARS1, PHAF1, RIGI, RCAN3, ACTN4, FUT1, PIK3CG, MTSS1, MIR9-1, SSBP1, LRP1, MICU1, ELMOD2, SAXO2, GRB2, RUNDC1, RBM22, SYPL1, CDH7,
GADD45A, GABRA4, LY6G6E, ANXA7, AMOTL1, GFOD2, CRLS1, DHX16, HOXC5, DENND1A, HMGA2, PLCL1, TMC3, SLC39A11, EMP1, SYNE1, DNASE1L1, SCAMP4, SNRPA1, NKX1-2, CCDC43, NUP107, ITGA4, B4GALT3, PRIMA1,
RBPJ, CRH, EXTL2, RPP30, SLC35G3, CHCHD5, ADCY3, CREB1, EMSY, HSPB8, STRA13, SNRPA, KNTC1, FCHSD1, SH2B3, STAT3, MEA1, ARHGAP28, DSC2, ISL2, MYADML2, GNA11, H4C16, RIMS3, BMP5,
SNX18, LAPTM5, ERFE, CPLX2, ECHS1, RASL10B, RABEPK, ANTKMT, IDH3G, TEX2, SNORD89, DYNLRB1, SZT2, FANK1, VCF1, MMD2, PRAMEF8, SMS, OSBPL1A, RGS19, ETV4, CLIP2, EPHX3, NDUFB2, BUD31,
LTBP3, LSM7, SPAG6, GPR65, MYMK, SMIM12, CENPF, IFI44, GALNT13, SIPA1L3, KDM4B, TLCD4, HTR1D, ABHD16B, CFAP68, IFI30, EPHB1, SOX17, POU3F1, SLC7A1, HOXB2, CTDSP1, DIMT1, GAD2, RRAGA,
COP1, JMJD1C, HECTD4, STX11, ST8SIA2, SAMD4A, SEMA6C, EVX2, RAB30, CEP55, IQUB, KIDINS220, ANKRD26, SHLD2, ISCU, LIG4, ENTPD6, ANTXR1, MPP7, SNHG11, PCIF1, MKRN3, SPATA6, NEK11, JTB,
SDHAF2, CPZ, CCDC83, FDXACB1, CDC45, SELENOI, BLOC1S6, OR4D5, RAD18, SOX13, MET, RNF185, ARHGEF1, HCAR1, PTH2, SLAMF8, LUM, GDF5, HAUS3, CASKIN2, PTGER2, TFAM, PTPN3, OSER1, NAT10,
DUSP1, POPDC2, NR1H3, RAB37, MPP4, COX20, RUNDC3B, TLCD5, BTBD9, AACS, IFT22, CRY1, FAM110C, IMPDH1, DIS3L, SCAMP5, TBC1D31, RASL11B, RBM4B, B3GNT4, SHCBP1, CADPS2, SYNE2, MTG2, SNORD34,
NR1D1, MOCOS, TIAM2, SMARCAL1, ELAPOR2, ERGIC1, RBBP7, SOS2, ERP27, SOWAHC, SYVN1, LTBP4, CXCR4, CFAP157, AMPD2, GPRC5B, PSMD2, MACO1, SHMT2, NEK1, LRRC43, DNAJC27, ERI1, SNAP29, TMED8,
LAT2, PSAP, MACF1, METTL25B, MED1, DET1, UQCC6, TMEM74B, CBLN2, BBIP1, FAXC, ARPC4, CTNNBIP1, IL15RA, CASP2, HEATR5B, COPG2, RRP8, PLA2G4E, ORAI2, OSR1, PSIP1, PIK3C3, KCNK7, GALNT16,
ABCF3, ADAMTS20, LUZP1, EEF2KMT, TMPRSS2, SEMA6D, NDUFAF2, HPGD, GABRB1, CPB1, TMEM204, MIR31, CFAP97D1, SLITRK3, KRT19, C18orf32, PPFIA4, DMTF1, C1RL, NT5DC1, PPP1R35, NUDT6, CAMK1, MAMLD1, MYG1,
SNU13, PALM, SEPSECS, SFMBT2, RAPGEF1, SLFN13, PEX3, ECE1, RTEL1, BRD3, NTAN1, STBD1, PTGER1, RXRA, CASP8AP2, SERAC1, LURAP1, GAPVD1, SLC71A2, PRKRIP1, CORO1B, EXTL1, ANKRD6, KLC2, GLT8D1,
ASIC1, ARIH2, FHL1, PRSS53, ITPRID2, ANAPC10, NFKBIA, TIMM29, MFSD2A, NCAM2, C1orf74, DEPTOR, MAN2C1, DPH2, RPL18, PAOX, OAT, TMEM25, TMEM168, AGK, EVC, COL7A1, ACVRL1, PLEKHA7, MAGI1,
RLIG1, NETO1, EFNB3, LYPLA2, GCNT4, RPL21, GTPBP2, RSPO2, ILKAP, FAM13C, PRF1, NT5C, CHD2, MIR148B, CCNJ, PSMC3, CYP27A1, MTRF1L, SHMT1, PEX11A, CLASP1, SCAMP3, CSTF2T, ATP8B4, APBA3,
TIMM17B, POLR2L, LGR5, POMT1, ASB10, GRIN3A, DYNLT4, TBC1D10A, CTBS, GLS, SLC35E2A, EML2, PDPK1, HMGXB4, MARCHF5, RASSF9, PGF, THAP2, GRB14, NDUFA10, LRP1B, RALGAPB, COCH, ITGA11, SERINC2,
PPIG, MVD, ROPN1L, TDRD7, CATSPERZ, MRPL43, ADAMTS15, MANEAL, GABRB2, ANKRD37, COG1, SNRPG, KCTD6, MYO19, NPEPPS, CHRD, TMC5, SHBG, ATG2B, ACOT1, IL6, ABTB1, RTCB, DIPK1B, SLC12A2,
DNAH7, SNORD73A, OAS3, SPA17, NOLC1, STAMBPL1, DELE1, OMP, NAA35, MRPS25, NELFB, CDR2L, ACTMAP, CTC1, NPLOC4, SNORA74A, C18ORF21, SCAF8, MIMS2, GAP43, MANBAL, PIGS, GCAT, CAMKK1, EEF1AKMT2,
CHMP1B, RANGRF, GNL1, TARS2, NMT2, CERS4, GAB2, ATP5F1D, CYFIP1, SAMD12, KAT5, SPATA2, PAX1, DAND5, CHD1, APOD, ENDOG, H19, C5orf22, CASP14, CHRNA1, ANXA3, FRMD6, ITPKB, ARL10,
SCRN2, CENPC, B4GALNT4, ERBB3, LRRC10, PTPRJ, KLHL27, BIRC2, PRKAG1, UTP4, EIF4A1, CFAP410, KRTCAP3, BOD1L1, TACR3, MDN1, DNER, BOK, FRA10AC1, GLO1, SNAPC1, LPIN3, CXCR3, CEP104, SLC13A5,
MMGT1, LANCL2, FOXO1, FIBCD1, CIART, PFDN1, RAB19, PTER, ABTB2, TCAF2, SARAF, RAD51D, SCRG1, C1orf216, SNORD88C, CCR9, HRCT1, SNX14, PIP4P2, NICN1, TDG, JAG1, KIAA1755, SDR39U1, H4C1,
SPATA13, COL12A1, ADIPOQ, B3GNT3, ALDH7A1, DBT, SACK1E, CATSPERD, MZT2A, NSG2, MRGPRE, C1orf174, OGDHL, KCTD15, PPP2R2D, CORO6, SP8, MYL12A, RANBP3, BCO1, EEF1G, DCK, CFAP58, DBX2, GAL3ST3,
NDUFAF1, H2AC15, SGK2, PDS5A, CHEK2, ADAMTS16, TMEM170A, CALM1, NOA1, TMEM50A, MRPL12, IQCH, TMEM255A, FAM76B, ATP2A2, TNP2, SUN2, CAMK2D, NAXD, VPS50, CLDN9, EIF2B2, TMEM88, PARP1, LZIC,
FSCN1, FLNC, CNTN1, SPICE1, GPBP1, LCA5, PIK3C2B, AQP5, AHNAK, MIR487B, ANO5, HSPB6, PLCL2, SLC60A2, TMEM177, ABI2, MRI1, SMC3, SH2D3C, CNOT3, BOC, CD82, DCTD, ABHD8, SPC24,
NUDT16L1, FSTL4, STAT1, NR1H2, SPATS2, CORIN, TBC1D20, RNF224, GALR3, NEK6, SPATA25, MIR425, KRTAP2-1, KBTBD12, NIN, TMEM127, DNAJA1, PSMC6, HYAL1, PGBD5, ARRDC4, EEF1E1, ASB13, DCDC2C, LAMTOR5,
FIS1, FAN1, CLDN19, MRPL27, RBP4, KRT79, JMJD6, IER3IP1, C2orf76, PPP1R9A, KCNJ2, GXYLT2, CRABP1, AGPAT2, THRSP, MINDY1, MSANTD2, TGFBR1, PSMC4, RTF2, ACADS, SCIN, TEKT1, RASGEF1B, PCBD1,
SNED1, GRPEL2, ANO2, DEF8, TMEM242, IST1, AFF2, SLC25A23, TMC6, REG4, TAF5, CTSC, RAP1B, C15orf62, SIK1, SEC61B, MOSPD3, QNG1, GNA12, CCNG1, ETNK2, PRRG4, ECSIT, SBF2, EME1,
PDCD2, SEMA3D, NPR1, GRIK1, SNORD15B, DMAC2, KCTD21, CRYBB1, TFAP2C, RAB31, ALK, NAP1L1, IRF3, GSAP, TBC1D2, FKBP8, TEKT2, PLOD3, MCM7, SGIP1, EGF, CNOT10, ERV3-1, FBLN5, IPPK,
EXOC3L1, SYF2, BLM, GOPC, CLDN11, MUM1, COPS6, EIF2B5, OFD1, GPR146, COL6A5, DYRK4, IL17C, SOCS6, EED, SNAPC4, MRPL44, CAVIN2, LRGUK, ACBD3, RALGPS1, ADORA2B, EIF3I, CREB3L4, PPIF,
MIR423, ASB16, CNIH3, CDK5R2, PRICKLE3, PLEKHO1, HDAC10, PGPEP1, FAM222B, DHX9, FBXO41, CCDC30, RBL1, SHC2, HRK, SNORD99, OTP, H4C12, H2AC6, MRPL10, PUSL1, DNAJA3, PTPRQ, PCCA, ECD,
PPP2R5B, MIR539, MRPS6, KDM2A, C14orf93, ARHGEF26, C8orf33, SIAE, BSPRY, AIRIM, PCDHGA3, PLSCR1, SPATA1, CNNM4, LACTB, CPNE5, SLC25A20, FANCA, GJB3, NNMT, ARL14EP, GABRB3, FKBPL, ALDOA, ESR2,
COG6, KIRREL1, SEPTIN5, MIR9-2, ACSS1, ITPA, MACIR, LAMB2, MIR219A1, TACSTD2, RAB1B, DDHD2, INPP5A, MPST, MIR24-2, SEMA4C, TMEM107, CKAP4, RBL2, TLN1, GUCY1B2, GATM, NCEH1, GUCD1, REEP4
